Organism: Rattus norvegicus
Source: Rat Genome Database disease ontology annotations
Evidence codes: ISO sequence orthology

Genes annotated directly (1):
- Elane (elastase, neutrophil expressed): ISO from ClinVar PMID:17053055

Further genes annotated to more specific terms (10):
- Clpb (ClpB family mitochondrial disaggregase)
- Gata6 (GATA binding protein 6)
- Gfi1 (growth factor independent 1 transcriptional repressor)
- Hivep2 (HIVEP zinc finger 2)
- Sec61a1 (SEC61 translocon subunit alpha 1)
- Srp54a (signal recognition particle 54A)
- Srpra (SRP receptor subunit alpha)
- Tcirg1 (T-cell immune regulator 1, ATPase H+ transporting V0 subunit A3)
- Tek (TEK receptor tyrosine kinase)
- Vma22 (vacuolar ATPase assembly factor VMA22)

Disease: autosomal dominant severe congenital neutropenia
A severe congenital neutropenia that has material basis in heterozygous mutation of an autosomal gene.
Identifier: DOID:0112130
Parent terms: is a severe congenital neutropenia; is a autosomal dominant disease
Child terms with annotated genes: severe congenital neutropenia 9 (1); severe congenital neutropenia 11 (1); severe congenital neutropenia 1 (2); severe congenital neutropenia 2 (3); severe congenital neutropenia 8 (4)
